# Protein Synthesis: Glycine

Organism: Rattus norvegicus
Source: PathWhiz, Enrichment Map gene sets
Note: members projected from human orthologs

Genes (61):
- Rps19 (ribosomal protein S19)
- Rpl17 (ribosomal protein L17)
- Rpl28 (ribosomal protein L28)
- Rps10 (ribosomal protein S10)
- Rpl3 (ribosomal protein L3)
- Rpl18 (ribosomal protein L18)
- Fau (FAU ubiquitin like and ribosomal protein S30 fusion)
- Rps6 (ribosomal protein S6)
- Rps18l1 (ribosomal protein S18-like 1)
- Rpl13a (ribosomal protein L13A)
- Rps27 (ribosomal protein S27)
- Rpl30 (ribosomal protein L30)
- Rps12 (ribosomal protein S12)
- Rps20l2 (ribosomal protein S20 like 2)
- Rpl39 (ribosomal protein L39)
- Rpl15 (ribosomal protein L15)
- Rpl22 (ribosomal protein L22)
- Rpl11 (ribosomal protein L11)
- Rpl37 (ribosomal protein L37)
- Rps7 (ribosomal protein S7)
- LOC100360522 (ribosomal protein P1-like)
- Rpsa (ribosomal protein SA)
- Rpl34 (ribosomal protein L34)
- Rps3 (ribosomal protein S3)
- Rps5 (ribosomal protein S5)
- Rps17l2 (ribosomal protein S17 like 2)
- Rps11 (ribosomal protein S11)
- Rps25 (ribosomal protein s25)
- Uba52 (ubiquitin A-52 residue ribosomal protein fusion product 1)
- Rpl35a (ribosomal protein L35A)
- Rpl18a (ribosomal protein L18A)
- Rpl23a (ribosomal protein L23A)
- Rplp0 (ribosomal protein lateral stalk subunit P0)
- Rps16l1 (ribosomal protein S16 like 1)
- Rps21 (ribosomal protein S21)
- Rpl35 (ribosomal protein L35)
- Rpl24 (ribosomal protein L24)
- Rpl19 (ribosomal protein L19)
- Rpl27 (ribosomal protein L27)
- Rpl32 (ribosomal protein L32)
- Rps3a (ribosomal protein S3a)
- Rpl4 (ribosomal protein L4)
- Rpl14 (ribosomal protein L14)
- Rps23 (ribosomal protein S23)
- Rpl31 (ribosomal protein L31)
- Rps15a (ribosomal protein S15a)
- Rpl26 (ribosomal protein L26)
- Rpl10 (ribosomal protein L10)
- Rpl7 (ribosomal protein L7)
- Rps29 (ribosomal protein S29)
- Rpl23 (ribosomal protein L23)
- Rplp2 (ribosomal protein lateral stalk subunit P2)
- Rps2 (ribosomal protein S2)
- Rpl13 (ribosomal protein L13)
- Rack1 (receptor for activated C kinase 1)
- Gars1 (glycyl-tRNA synthetase 1)
- Rpl27a (ribosomal protein L27A)
- Rps14 (ribosomal protein S14)
- Rps26 (ribosomal protein S26)
- Rpl8l1 (ribosomal protein L8 like 1)
- Rps8 (ribosomal protein S8)

Identifier: PW112928
